hypotonia, infantile, with psychomotor retardation and characteristic facies 2
Homo sapiens, GenCC gene-disease validity submissions

Identifier: MONDO:0014777

Genes (1):
- UNC80 (unc-80 subunit of NALCN channel complex): definitive (autosomal recessive, ClinGen) PMID:18336069 PMID:24223770; definitive (autosomal recessive, Illumina) PMID:18336069 PMID:24223770; strong (autosomal recessive, Labcorp Genetics (formerly Invitae)) PMID:26545877 PMID:26708751; strong (autosomal recessive, PanelApp Australia) PMID:26545877 PMID:26708751; 2 more
